Organism: Homo sapiens
Source: Rat Genome Database disease ontology annotations
Evidence codes: EXP inferred from experiment; IAGP association of genotype and phenotype; ISO sequence orthology

Genes annotated directly (12):
- C2 (complement C2): EXP from CTD PMID:27258892
- CBR1 (carbonyl reductase 1): EXP from CTD PMID:25818598
- FLG (filaggrin): susceptibility, IAGP PMID:18637008
- HLA-DPA1 (major histocompatibility complex, class II, DP alpha 1): EXP from CTD PMID:27258892
- HLA-DPB1 (major histocompatibility complex, class II, DP beta 1): EXP from CTD PMID:27258892
- IER3 (immediate early response 3): EXP from CTD PMID:27258892
- IL4 (interleukin 4): ISO PMID:19690449
- OR2B3 (olfactory receptor family 2 subfamily B member 3): EXP from CTD PMID:27258892
- STAT3 (signal transducer and activator of transcription 3): treatment, ISO PMID:21511023
- TRIM10 (tripartite motif containing 10): EXP from CTD PMID:27258892
- TRIM31 (tripartite motif containing 31): EXP from CTD PMID:27258892
- TRIM40 (tripartite motif containing 40): EXP from CTD PMID:27258892

Further genes annotated to more specific terms (1):
- FZD6 (frizzled class receptor 6)

Disease: irritant dermatitis
A contact dermatitis that is characterized by a cutaneous inflammatory reaction to repeated contact with an irritant substance, friction, liquid, or adverse temperature that interacts with the skin and often has symptom erythema, edema, scaling, pain, pruritis, or burning sensation.
Identifier: DOID:2772
Synonyms: irritant contact dermatitis; irritant dermatitides; primary irritant dermatitides; primary irritant dermatitis
Parent terms: is a contact dermatitis
Child terms with annotated genes: phototoxic dermatitis (1)
